Organism: Homo sapiens
Source: Enrichr library PFOCR Pathways 2023
Set type: genes read from a pathway figure of a published paper
Resource: https://pfocr.wikipathways.org/

Genes (9):
ABCC4, CAMP, GLI1, GLI2, GLI3, PTCH1, SHH, SMO, SUFU

Set: PMC7416697 F7
Study: PMC7416697
